peptidyl-proline hydroxylation (GO:0019511)
Mus musculus, miEAA, GO Annotations indirect mature

microRNAs (9):
- mmu-miR-10a-5p
- mmu-miR-10b-5p
- mmu-miR-17-5p
- mmu-miR-200b-3p
- mmu-miR-200c-3p
- mmu-miR-339-5p
- mmu-miR-374c-5p
- mmu-miR-429-3p
- mmu-miR-7b-5p
